Relations of Homo sapiens TEX14 in MSigDB transcription factor motif sets, through Pathway Commons

TEX14 has its expression controlled by ATF2; ATF3; ATF4; CREB1; E4F1; JUN; PAX3.